# Abnormality of retinal pigmentation

Organism: Homo sapiens
Source: DisGeNET, all sources
Class: Finding

Score 0.1 to 0.3 (215):
ABCA4, AHR, AKT1, ALDH3A2, APC, ARL3, BBS2, CFAP410, CA4, CACNA1F, CBS, CDH3, CHM, CNGB1, CNGA1, CNGA3, COX7B, CRX, CTNNB1, EDN3, EDNRB, ERCC1, ERCC2, ERCC5, ERCC6,
OPN1MW, GNAT2, GUCA1A, GUCA1B, GUCY2D, HADHA, HCCS, IDH3A, IDH3B, IDS, IMPDH1, KCNJ13, KIF11, LMNA, MAK, MITF, MT-ATP8, MT-CO1, MT-CO2, MT-CO3, MT-ND1, MT-ND4, MT-ND5, MT-ND6, MTTP,
MT-TF, MT-TH, MT-TL1, MT-TQ, MT-TS1, MT-TS2, MT-TW, NEK2, NPHP1, NRL, TNFRSF11B, PAX6, PCYT1A, PDE6A, PDE6C, PDE6G, PDE6B, PEPD, PEX1, PEX6, PEX7, PEX10, PEX12, PEX13, PEX14,
PHYH, PTEN, PEX19, PEX2, PEX5, RBP3, OPN1LW, PRPH2, RGR, RHO, RLBP1, RMRP, ROM1, RP9, RP1, RP2, RPGR, RPE65, RPS6KA3, SAG, SOX10, TTPA, TUB, TULP1, TYR,
USH2A, CLRN1, BEST1, WRN, IFT88, OFD1, PEX3, ADAM9, TNFRSF11A, PEX11B, PROM1, UNC119, PRPF4, PRPF3, LRAT, RAB28, PEX16, IQCB1, IFT140, DHX38, SLC12A6, NR2E3, TOPORS, MERTK, PRPF8,
PLK4, SDCCAG8, PNPLA6, CEP164, ATF6, RAB3GAP1, RAB18, RIMS1, SNRNP200, TTLL5, ARHGEF18, CRB1, ARL2BP, AIPL1, PRPF6, RAB3GAP2, FSCN2, TMEM98, PRPF31, IFT54, IFT172, CNNM4, NPHP3, INVS, TUBGCP4,
SCAPER, RRM2B, IMPG2, DYNC2LI1, RNF216, NDUFB11, CNGB3, AHI1, DYNC2I1, POMGNT1, PEX26, SPATA7, KIZ, KLHL7, RPGRIP1, MCOLN1, IFT80, KIAA1549, SLC7A14, EPG5, WDR19, AGBL5, PIEZO2, ELMO2, SEMA4A,
NMNAT1, DYNC2H1, ZNF408, TTC21B, DHDDS, CEP290, PITPNM3, MFRP, ARL6, FAM161A, RAX2, USP45, TUBGCP6, DYNC2I2, CDHR1, REEP6, CACNA2D4, TTC8, DRAM2, TBC1D20, ZNF513, HGSNAT, RDH12, CLDN19, CEP120,
CFAP418, VPS13B, LCA5, FLCN, NPHP4, POC1B, SUMF1, RD3, EYS, CERKL, PCARE, GDF6, PRSS56, PRCD, RNU4ATAC

UMLS: C1862475
